microRNA set: NONMMUG024537
Species: Mus musculus
Database: miEAA, NPInter precursor

microRNAs (2):
mmu-mir-34a mmu-mir-421
